Organism: Homo sapiens
Source: GeneSigDB
Tissue: Liver
Study organism: Human
Platform: affy_U133Plus2
Source paper: PMID 19895793, Table21

Genes (11):
IGFBP3, CCN1, TIPARP, MRAS, CYP1A1, SOS1, RASD1, SERPINE1, SLC7A11, CYP1B1, PALMD

Signature: Liver_Hsu10_15genes
Table 2. Genes with the greatest upregulation or downregulation following emodin treatment
